microRNA set: basement membrane assembly (GO:0070831)
Species: Homo sapiens
Database: miEAA, GO Annotations indirect mature

microRNAs (31):
hsa-miR-4773, hsa-miR-521, hsa-miR-3912-3p, hsa-miR-6780b-3p, hsa-miR-4670-3p, hsa-let-7b-5p, hsa-miR-335-5p, hsa-miR-188-3p, hsa-miR-623, hsa-miR-1-3p, hsa-miR-6749-3p, hsa-miR-532-3p, hsa-miR-196a-5p, hsa-miR-29a-3p, hsa-miR-5193, hsa-miR-4685-3p, hsa-miR-4268, hsa-miR-9-5p, hsa-miR-4780, hsa-miR-4279, hsa-miR-3670, hsa-miR-377-3p, hsa-miR-192-5p, hsa-miR-4287, hsa-miR-324-5p,
hsa-miR-17-5p, hsa-miR-589-3p, hsa-miR-98-5p, hsa-miR-660-3p, hsa-miR-342-3p, hsa-miR-20a-5p
